Relations of Homo sapiens CT45A8 in curated interaction databases, through Pathway Commons

CT45A8 interacts with RNF123 (BioGRID) [PMID 29676528].